IRF4 (interferon regulatory factor 4)
Homo sapiens, ChEA3, Enrichr query co-occurrence library

Content: the 300 genes that most often appear with the factor in gene lists submitted for enrichment analysis

Co-occurring genes (299):
IRF8, CXCL10, PRDM1, IL7R, CCR7, SLAMF7, BHLHE40, CD83, EGR2, CXCR4, TNFAIP3, EGR1, MYC, IKZF1, RGS1, NCOA3, AURKB, FOS, NR4A3, RUNX3, CCND2, ETS1, CD74, PLPPR3, POU2AF1,
CD69, IRF1, ATF3, IL2RA, CD38, CCL5, CDKN1A, SOCS3, TNF, ICAM1, STAT1, DLEC1, IKZF3, JUN, PTP4A3, TENT5C, HOOK2, JCHAIN, IL10RA, CIITA, CD48, MYB, CCL4, CD44, CD79B,
STAT4, SOCS1, PTPRC, PLEK, BCL2, CD86, GPR183, CD274, SLC7A5, ITGB2, IRF7, SELL, NFKBIA, NR4A1, LONP1, PRKCB, IL1B, CD79A, DUSP5, PAX5, C3, NR4A2, CYTIP, TNFRSF1B, KLF4,
LEF1, IL21R, PTGS2, ITGA4, DUSP4, BATF, ISG20, CCR2, RUNX1, BTG2, MCOLN2, PXDN, PDE4B, TRAF1, TINAGL1, ADAM19, PLXNC1, MEF2C, JUNB, SGK1, FLI1, IL2RB, BIRC3, THBS1, CCL2,
IFIT3, BLNK, RORA, CD28, LGALS13, FCGR2B, GBP2, ITGAL, PMAIP1, EBF1, BCL6, DUSP2, CD2, CCR5, MAF, SAMSN1, SRGN, IL6, ZEB2, FOSL2, GADD45B, MRTFA, DDIT4, TRIB1, ITGAM,
CD53, CCL3, TOX4, DDR2, CD22, BCL11A, MMP9, ITGAX, LCP2, LRIG1, KIT, IL16, GATA3, IL1RN, FGL2, LTB, ST8SIA4, CTLA4, MAFB, RIPOR2, MAP3K8, RASSF2, POU2F2, VCAM1, PTGER4,
LY86, GBP5, SEPSECS, ST6GAL1, KLF6, MS4A2, CORO1A, KLF2, HECA, TNFRSF9, EGR3, CSF2RB, BCL2L11, STAT5A, TGFBI, RGS2, MYO1G, SYK, CCR1, SLAMF1, CYBB, VDR, LAPTM5, CD40, CSF1R,
TFRC, HCK, CXXC1, DPP4, REL, MZB1, IRF5, CD14, CTSS, ID2, OAS2, NFIL3, CELSR1, TAGAP, GZMB, LCK, BCL3, ZBP1, SERPINB9, CST7, RSAD2, CYP1B1, SPIB, PPP1R16B, NFKB1,
BACH2, MKI67, FN1, NFKB2, HHAT, GFI1, RASGRP1, TNFSF10, ITGB7, GBP4, CDK6, APOE, CD180, DUSP12, RHOH, RGS18, DPYSL2, MX1, RAC2, FOXO1, TRAF3, CD52, FYN, TCF7L2, FASN,
STAT3, BTK, LY9, VIM, IL2RG, SPI1, PPARG, NFKBIZ, RUNX2, DOCK10, TXNIP, ZFP36, CPA4, SLC2A3, ESR1, DUSP6, PIK3CG, LGALS3, ITM2C, FCER1G, RGS16, VEGFA, IL10, SLC7A11, PDPK1,
CCND1, CSF1, IRS2, EPAS1, ARL4C, IER3, PIK3CD, FZR1, PIM2, FGFR1, ENTPD1, IL1R2, ID3, FYB1, NDRG1, S100A8, DHX15, SELPLG, CEBPB, E2F2, FOSB, STX11, LIF, PLCG2, NIBAN1,
BATF3, ABCA1, SMAD3, LAX1, C1QB, FCRLA, FGR, IFIT2, MPEG1, EFNA2, GAS7, GPNMB, PIK3R5, ICOS, CTSC, ITK, RASGRP3, NFATC1, PLAUR, TGM2, PTPN22, FCMR, CXCL2, TNFSF13B
